BIOCARTA_NGF_PATHWAY
Rattus norvegicus, MSigDB C2, Enrichment Map gene sets

Note: members projected from human orthologs

Genes (17):
Csnk2a1, Elk1, Fos, Grb2, Hras, Jun, Map2k1, Mapk3, Mapk8, Ngf, Ngfr, Pik3cg, Pik3r1, Plcg1, Raf1, Shc1, Sos1
